Organism: Xenopus laevis
Source: Gene Ontology annotations
Aspect: molecular function
Evidence codes: IEA electronic annotation; ISS sequence or structural similarity

Genes annotated directly (3):
- kmt5a.L (lysine methyltransferase 5A L homeolog): enables, IEA
- kmt5a.S (lysine methyltransferase 5A S homeolog): enables, IEA
- kmt5c.S (lysine (K)-specific methyltransferase 5C S homeolog): enables, IEA

Genes annotated directly: enables, IEA; ISS (4):
kmt5b.L kmt5b.S kmt5c.L smyd5.L

Further genes annotated to more specific terms (2):
prdm6.L, prdm6.S

GO term: histone H4K20 methyltransferase activity
Catalysis of the reaction: S-adenosyl-L-methionine + histone H4 L-lysine (position 20) = S-adenosyl-L-homocysteine + histone H4 N6-methyl-L-lysine (position 20). This reaction is the addition of a methyl group to the lysine residue at position 20 of the histone H4 protein.
Identifier: GO:0042799
Synonyms: histone H4 lysine 20-specific methyltransferase activity; histone H4K20 methylation; histone lysine N-methyltransferase activity (H4-K20 specific); histone methylase activity (H4-K20 specific); histone methyltransferase activity (H4-K20 specific); histone-H4K20 methyltransferase activity
Parent terms: is a protein-lysine N-methyltransferase activity; is a histone H4 methyltransferase activity
Child terms with annotated genes: histone H4K20me methyltransferase activity (4); histone H4K20 trimethyltransferase activity (1); histone H4K20 monomethyltransferase activity (8)
